Organism: Homo sapiens
Source: RegNetwork

Targets (12):
- CSNK2A2 (casein kinase 2 alpha 2)
- PIAS3 (protein inhibitor of activated STAT 3)
- SNAI1 (snail family transcriptional repressor 1)
- RELA (RELA proto-oncogene, NF-kB subunit)
- IGF2BP2 (insulin like growth factor 2 mRNA binding protein 2)
- COL11A2 (collagen type XI alpha 2 chain)
- CDK1 (cyclin dependent kinase 1)
- POU1F1 (POU class 1 homeobox 1)
- CSNK2A1 (casein kinase 2 alpha 1)
- NFKB1 (nuclear factor kappa B subunit 1)
- CDH1 (cadherin 1)
- SMAD3 (SMAD family member 3)

Regulator: HMGA2 (high mobility group AT-hook 2)
